GO term: 'de novo' AMP biosynthetic process
Species: Bos taurus
Database: Gene Ontology annotations
Description: The chemical reactions and pathways resulting in the formation of adenosine monophosphate (AMP) from inosine 5'-monophosphate (IMP).
Identifier: GO:0044208
Parent terms: is a AMP biosynthetic process
Aspect: biological process
Evidence codes: IBA biological aspect of ancestor; IEA electronic annotation

Genes annotated directly (3):
- ADSL (adenylosuccinate lyase): involved in, IBA; IEA
- ADSS1 (adenylosuccinate synthase 1): involved in, IBA; IEA
- ADSS2 (adenylosuccinate synthase 2): involved in, IBA; IEA

Genes annotated directly: involved in, IEA (4):
- ATIC (5-aminoimidazole-4-carboxamide ribonucleotide formyltransferase/IMP cyclohydrolase)
- PPAT (phosphoribosyl pyrophosphate amidotransferase)
- GART (phosphoribosylglycinamide formyltransferase, phosphoribosylglycinamide synthetase, phosphoribosylaminoimidazole synthetase)
- PFAS (phosphoribosylformylglycinamidine synthase)
